NKIRAS1
Homo sapiens, miEAA, miRTarBase mature

microRNAs (18):
- hsa-miR-106a-5p
- hsa-miR-519c-3p
- hsa-miR-4509
- hsa-miR-519d-3p
- hsa-miR-20a-5p
- hsa-miR-20b-5p
- hsa-miR-4744
- hsa-miR-519a-3p
- hsa-miR-93-5p
- hsa-miR-4796-3p
- hsa-miR-548ah-5p
- hsa-miR-617
- hsa-miR-526b-3p
- hsa-miR-519b-3p
- hsa-miR-106b-5p
- hsa-miR-17-5p
- hsa-miR-3609
- hsa-miR-6505-3p
